Organism: Homo sapiens
Source: miEAA, NPInter mature

microRNAs (4):
- hsa-miR-4306
- hsa-miR-4644
- hsa-miR-503-3p
- hsa-miR-185-3p

microRNA set: PRPF38AP2
